# regulation of meiotic cell cycle phase transition

Organism: Schizosaccharomyces pombe
Source: Gene Ontology annotations
Aspect: biological process
Evidence codes: NAS non-traceable author statement

Any process that modulates the frequency, rate or extent of meiotic cell cycle phase transition.

Genes annotated directly (1):
- crs1 (cyclin Crs1): involved in, NAS

Further genes annotated to more specific terms (13):
- sos7 (protein sos7)
- cdc25 (protein tyrosine phosphatase Cdc25)
- mes1 (protein Mes1)
- mik1 (M phase inhibitor protein kinase Mik1)
- spc7 (outer kinetochore KNL network protein, KNL-1 family member, blinkin, Spc7)
- mph1 (dual-specificity protein kinase Mph1)
- wee1 (protein kinase Wee1)
- ark1 (aurora kinase)
- bub1 (protein kinase Bub1)
- mad2 (mitotic spindle checkpoint protein Mad2)
- rad1 (checkpoint clamp complex protein Rad1)
- rad3 (ATR checkpoint kinase Rad3)
- cds1 (replication checkpoint kinase cds1)

Identifier: GO:1901993
Synonyms: meiotic cell cycle control
Parent terms: is a regulation of cell cycle phase transition; is a regulation of reproductive process
Regulates: regulates meiotic cell cycle phase transition
Child terms with annotated genes: regulation of G2/MI transition of meiotic cell cycle (6); negative regulation of meiotic cell cycle phase transition (11); positive regulation of meiotic cell cycle phase transition (1); regulation of metaphase/anaphase transition of meiotic cell cycle (7)
